GO term: fibrinolysis
Species: Sus scrofa
Database: Gene Ontology annotations
Description: A process that solubilizes fibrin in the bloodstream of a multicellular organism, chiefly by the proteolytic action of plasmin.
Identifier: GO:0042730
Parent terms: is a negative regulation of blood coagulation
Aspect: biological process
Evidence codes: IBA biological aspect of ancestor; IEA electronic annotation

Genes annotated directly (6):
- F2 (coagulation factor II, thrombin): involved in, IEA
- CPB2 (carboxypeptidase B2): involved in, IEA; IBA
- PLG (plasminogen): involved in, IEA; IBA
- FGA (fibrinogen alpha chain): involved in, IBA
- FGG (fibrinogen gamma chain): involved in, IEA
- PLAU (plasminogen activator, urokinase): involved in, IBA
